# regulation of neurogenesis

Organism: Xenopus tropicalis
Source: Gene Ontology annotations
Aspect: biological process
Evidence codes: IBA biological aspect of ancestor; IEA electronic annotation; ISS sequence or structural similarity

Any process that modulates the frequency, rate or extent of neurogenesis, the generation of cells in the nervous system.

Genes annotated directly (2):
- pou5f3.2 (POU class 5 homeobox 3, gene 2): acts upstream of or within, ISS
- kdm1a (lysine (K)-specific demethylase 1A): acts upstream of or within, IEA

Genes annotated directly: involved in, IBA (18):
- hes6 (hairy and enhancer of split 6, gene 1)
- hes5 (hes family bHLH transcription factor 5 gene 1)
- hes5.8 (hairy and enhancer of split 5, gene 8)
- hes6.2 (hes family bHLH transcription factor 6)
- dlst (dihydrolipoamide S-succinyltransferase (E2 component of 2-oxo-glutarate complex))
- hes5.10 (hairy and enhancer of split 5 gene 10)
- hes3 (hairy and enhancer of split 3)
- hes5.4 (hairy and enhancer of split 5 gene 4)
- hes5.2 (hairy and enhancer of split 5, gene 2)
- hes2 (hes family bHLH transcription factor 2)
- hes4 (hes family bHLH transcription factor 4)
- helt (helt bHLH transcription factor)
- hes7.2 (hes family bHLH transcription factor 7)
- hes1 (hes family bHLH transcription factor 1)
- bhlhe41 (basic helix-loop-helix family member e41)
- esr-5 (bHLH-WRPW transcription factor ESR-5)
- bhlhe40 (basic helix-loop-helix family member e40)
- hey2 (hes related family bHLH transcription factor with YRPW motif 2)

Further genes annotated to more specific terms (32):
chodl, daam2, dbn1, dbnl, dct, fmr1, foxd3, frx1l, fxr1, LOC100485014, LOC101734770, mkrn2, neurl1, neurl3, nf2, notch3, numb, numbl, plxnb1, plxnb2, plxnb3, plxnc1, plxnd1, prtg, sema4d,
serpinf1, ss18l1, tiam1, ulk1, ulk2, zfyve27, znf335

Identifier: GO:0050767
Parent terms: is a regulation of nervous system development; is a regulation of cell development
Regulates: regulates neurogenesis
Child terms with annotated genes: regulation of gliogenesis (3); negative regulation of neurogenesis (7); positive regulation of neurogenesis (24)
